# GOBP_REGULATION_OF_RYANODINE_SENSITIVE_CALCIUM_RELEASE_CHANNEL_ACTIVITY

Organism: Mus musculus
Source: MSigDB 2026.2.Mm, GO biological process

regulation of ryanodine-sensitive calcium-release channel activity

Members (7):
Pln Calm1 Selenon Jsrp1 Pkd2 Jph3 Calm2

Exact source: GO:0060314
